# ZNF737 (zinc finger protein 737)

Organism: Homo sapiens
Source: ChEA3 tissue library, all tissues
Content: genes co-expressed with the factor in samples of this tissue

Co-expressed genes (300):
C2orf80, RP11-397G5.2, ZEB2P1, RP11-377D9.1, SLC29A4, GTF2H5, GS1-257G1.1, AC090602.2, NDUFB4P12, MLLT11, DMC1, ZDHHC14, ZNF716, SLC52A1, NREP, SLC19A4P, WSB1, ZNF527, RPL37AP1, TUBA1A, TUBB3, GNG2, OLA1P3, ZNF512B, AC002310.17,
RP11-58E21.1, ZNF260, RPL15P2, GSTA4, RP11-333A23.2, RCN2, NXPE3, ZBTB8B, ZNF300, IL23A, C18orf32, MAP2, ZNF430, AC093107.7, ELAVL4, RPL23AP17, DRAXIN, OPRD1, TMC7, ZNF540, ELAVL2, JPT1, ZNF675, CRMP1, CHRNB4,
CCDC90B, ATAT1, ZNF708, ZFP14, CD200, ST8SIA2, MARCHF6, ZNF713, ZNF254, TCF23, CROCCP3, ZNF793, ZNF396, WHAMMP3, DPYSL5, SSBP2, SOX11, RP11-17M15.2, SLC25A53, FNBP1L, CDCA4, CCND2, NYAP2, ZNF677, AP006285.1,
AP006285.2, STMN1, TMEM169, CXADR, ZNF382, RP11-51F16.8, DCC, MORN4, RP3-369A17.6, NOVA1, SDHAF4, FSIP2, TNRC6B, AC008264.4, CTD-2554C21.2, C4orf36, ZNF543, ZNF674, ZNF347, LRRC49, ZNF253, KLHL7, ZNF292, PATE4, PKD1L2,
SMARCE1, POLN, RO60, KCTD19, RP11-428J1.2, BEX1, POLB, DLX5, DDX5, ACTR10, RGPD5, MAPK10, ROBO1, C17orf75, RP5-1000K24.2, TUBB2B, CADM1, WDR73, RPL3P9, FRG1GP, SANBR, PPP5D1P, HDAC9, ZC2HC1A, INA,
FEZ1, FUT6, ZNF615, ZNF397, BP-21201H5.1, RUFY3, PCDHA4, ZNF714, FXYD6, KLC1, HSDL1, REM2, ASB3, PDZD7, ZNF283, PDZRN4, CATSPERG, YWHAQP5, SRGAP3, MRPL42, AC111200.2, AC078899.3, ZNF506, RP1-76C18.1, SLIRP-OT1,
ZNF157, ZNF566, PCDHB2, CIMIP5, RP11-153M7.3, RP11-864N7.2, PTBP2, ZNF404, MAGI2, RP11-307A17.2, CEP170, ZNF91, REEP1, UBR1, CTC-281F24.3, ARX, ACBD7, AC005176.2, TAGLN3, KB-1980E6.2, CABP4, ZNF37BP, IZUMO2, MED21, IARS2P1,
ZNF84, MAGED4B, ARRDC3, LDHAL6CP, ZNF555, ZNF791, CALM2, RP11-286N22.8, AC110926.4, SUMO2, CBX5, GVQW1, ZNF568, MPPED2, CCDC122, FAM218A, ZNF587, ZNF124, CCSER1, TSLIG3C, ZNF500, ZNF195, ZNF790, ZNF788P, PAPOLG,
TP53BP1, FAM151B, TTC16, TMTC4, CACNB4, GNG4, FLACC1, SEC14L6, IRGQ, N4BP2L2, PAAF1, ZNF891, CTD-3006G17.2, CCL28, DLX1, FBXL20, TRMT10B, ANKRD44, NOL4, PGM5P2, RNF125, SWT1, AS3MT, CERS5, MOB4,
MCM9, ADGRD2, OR4A14P, KRABD4, KMT2E, IL12RB1, ORC4, ZNF44, MORN3, RP11-646I6.3, MDM4, AC129778.2, MTRES1, VPS13B, UBE2E3, ZNF726, RP11-617J18.1, TOX, ACVR2A, C15orf40, NPFFR1, CILK1, ATL1, SKP1, PCDHB13,
RPAIN, ACTL6B, VEZT, LY6G5C, SKINT1L, SOX4, RP11-15G8.1, FAM221A, USHBP1, BLCAP, KAT6B, SAMD9L, RP11-460G11.2, ZNF486, DZANK1, USP33, CFAP74, CRYBB2P1, TAS2R4, RP11-266K4.1, YJU2B, C12orf60, METTL6, STOML1, ZNF286B,
KLHL24, CSRNP3, AP4S1, RP11-33B1.1, ARMH4, SERINC1, ZBTB8A, YWHAQ, ZNF626, CATSPERB, LCOR, PAK3, NAPG, RP11-217O12.1, DDTL, DLX6, RP11-44F14.1, BRD3, ZBTB25, DDX50P1, ZNF43, AMN1, BCL2L15, ZNF431, ZNF248
